Organism: Xenopus tropicalis
Source: Alliance of Genome Resources disease annotations
Evidence codes: IEA electronic annotation

Associated genes (1):
- cfap418 (cilia and flagella associated protein 418): implicated via orthology, IEA based on CFAP418 (Hsa)

Disease: Bardet-Biedl syndrome 21
A Bardet-Biedl syndrome that is characterized by obesity, postaxial polydactyly, retinal degeneration, and mild cognitive impairment and that has material basis in homozygous mutation in the C8ORF37 gene on chromosome 8q22.
Identifier: DOID:0081010
Synonyms: BBS21
Parent terms: is a Bardet-Biedl syndrome
